Relations of Homo sapiens TNFSF11 in curated interaction databases, through Pathway Commons

TNFSF11 interacts with ADAM17 (HPRD) [PMID 10224132]; ADAM19 (HPRD) [PMID 12682046]; AKT1 (HPRD) [PMID 10635328]; ATP5MC1 (IntAct/BioGRID) [PMID 26186194, 28514442, 33961781]; B4GALT7 (BioGRID) [PMID 26186194]; BBS10 (IntAct/BioGRID) [PMID 21900206]; CEP126 (IntAct/BioGRID) [PMID 21900206]; DDAH2 (IntAct/BioGRID) [PMID 21900206]; DNAJB9 (IntAct/BioGRID) [PMID 26186194, 28514442, 33961781]; ECHDC1 (BioGRID) [PMID 33961781]; EEF1A1 (IntAct/BioGRID) [PMID 21900206]; EZH2 (IntAct/BioGRID) [PMID 21900206]; GALNT7 (BioGRID) [PMID 26186194]; GOSR1 (IntAct/BioGRID) [PMID 26186194, 28514442, 33961781]; LMO4 (IntAct/BioGRID) [PMID 21900206]; MAPK1 (HPRD) [PMID 10635328]; MAPK3 (HPRD) [PMID 10635328]; MAPK8 (HPRD) [PMID 9396779]; MBTPS1 (IntAct/BioGRID) [PMID 21900206]; MED24 (IntAct/BioGRID) [PMID 21900206]; MMP1 (HPRD) [PMID 10224132]; MMP3 (HPRD) [PMID 15894268]; MMP7 (HPRD) [PMID 15894268]; MT-ND1 (IntAct/BioGRID) [PMID 26186194, 28514442, 33961781]; NFKB1 (HPRD) [PMID 10635328].
TNFSF11 interacts with NFKBIA (HPRD) [PMID 10635328]; OAF (BioGRID) [PMID 33961781]; OLFM4 (IntAct/BioGRID) [PMID 32296183]; PHAX (IntAct/BioGRID) [PMID 21900206]; PLK1 (IntAct/BioGRID) [PMID 21900206]; PRXL2B (IntAct/BioGRID) [PMID 21900206]; RNF123 (BioGRID) [PMID 29676528]; SBF1 (IntAct/BioGRID) [PMID 21900206]; SGCB (BioGRID) [PMID 33961781]; SNRNP35 (IntAct/BioGRID) [PMID 21900206]; SRC (BioGRID/HPRD) [PMID 10635328]; TMOD3 (IntAct/BioGRID) [PMID 21900206]; TMPRSS15 (IntAct) [PMID 23954298]; TNFAIP6 (IntAct) [PMID 18586671]; TNFRSF11A (IntAct/HPRD) [PMID 9367155, 9520411, 10080918, 14741739, 20483727, 22664871]; TNFRSF11B (IntAct/BioGRID/HPRD) [PMID 9520411, 9568710, 10225954, 12221720, 14741739, 17530461 and 1 more]; TRAF6 (HPRD) [PMID 10635328]; TRMT2A (IntAct/BioGRID) [PMID 21900206]; TUBA1A (BioGRID) [PMID 33961781]; UPK2 (IntAct/BioGRID) [PMID 32296183]; ZC3H3 (BioGRID) [PMID 33961781]; ZC3HC1 (IntAct/BioGRID) [PMID 21900206].